death receptor activity (GO:0005035)
Homo sapiens, miEAA, GO Annotations indirect mature

microRNAs (94):
- hsa-miR-4327
- hsa-miR-149-3p
- hsa-miR-4665-5p
- hsa-miR-7110-5p
- hsa-miR-4728-5p
- hsa-miR-4774-3p
- hsa-miR-6825-5p
- hsa-miR-3152-5p
- hsa-miR-4683
- hsa-miR-4525
- hsa-miR-1972
- hsa-miR-6516-5p
- hsa-miR-1262
- hsa-miR-4270
- hsa-miR-3605-5p
- hsa-miR-340-5p
- hsa-miR-1271-5p
- hsa-miR-183-5p
- hsa-miR-4756-5p
- hsa-miR-6745
- hsa-miR-4695-5p
- hsa-miR-7111-5p
- hsa-miR-3202
- hsa-miR-6511b-5p
- hsa-miR-608
- hsa-miR-335-5p
- hsa-miR-1238-5p
- hsa-miR-34a-5p
- hsa-miR-142-5p
- hsa-miR-3064-3p
- hsa-miR-9500
- hsa-miR-4481
- hsa-miR-6499-3p
- hsa-miR-5196-5p
- hsa-miR-7106-5p
- hsa-miR-25-5p
- hsa-miR-4524a-3p
- hsa-miR-6894-5p
- hsa-miR-4715-3p
- hsa-miR-4758-5p
- hsa-miR-4739
- hsa-miR-6840-3p
- hsa-miR-133a-3p
- hsa-miR-6842-5p
- hsa-miR-3179
- hsa-miR-2392
- hsa-miR-3978
- hsa-miR-3133
- hsa-miR-665
- hsa-miR-5698
- hsa-miR-5010-5p
- hsa-miR-182-5p
- hsa-miR-3174
- hsa-miR-455-3p
- hsa-miR-106b-5p
- hsa-miR-4747-5p
- hsa-miR-155-5p
- hsa-miR-296-5p
- hsa-miR-6722-3p
- hsa-miR-625-5p
- hsa-miR-1909-3p
- hsa-miR-5590-3p
- hsa-miR-483-3p
- hsa-miR-6836-5p
- hsa-miR-5002-5p
- hsa-miR-6501-5p
- hsa-miR-6736-5p
- hsa-miR-5581-5p
- hsa-miR-1275
- hsa-miR-6752-5p
- hsa-miR-620
- hsa-miR-1321
- hsa-miR-7113-5p
- hsa-miR-4252
- hsa-miR-6811-5p
- hsa-miR-16-5p
- hsa-miR-6132
- hsa-miR-363-5p
- hsa-miR-1270
- hsa-miR-6732-5p
- hsa-miR-583
- hsa-miR-186-5p
- hsa-miR-6785-5p
- hsa-miR-4701-3p
- hsa-miR-4723-5p
- hsa-miR-96-5p
- hsa-miR-4745-5p
- hsa-miR-4441
- hsa-miR-4297
- hsa-miR-6507-3p
- hsa-miR-6870-5p
- hsa-miR-4651
- hsa-miR-6754-5p
- hsa-miR-6883-5p
